Organism: Saccharomyces cerevisiae S288C
Source: Gene Ontology annotations
Aspect: biological process
Evidence codes: IMP mutant phenotype

Genes annotated directly (2):
- GCN3 (translation initiation factor eIF2B subunit alpha): involved in, IMP PMID:34223816
- OLA1 (Obg-like ATPase): acts upstream of or within, IMP PMID:34571008

GO term: positive regulation of cellular response to heat
Any process that activates or increases the frequency, rate or extent of cellular response to heat.
Identifier: GO:1900036
Synonyms: activation of cellular response to heat stress; positive regulation of cellular response to heat stress; up regulation of cellular response to heat stress; up-regulation of cellular response to heat stress; upregulation of cellular response to heat stress
Parent terms: is a positive regulation of cellular process; is a positive regulation of response to stimulus; is a regulation of cellular response to heat
Regulates: positively regulates cellular response to heat
